Gene list: Water intake 1528
Species: Homo sapiens
Database: Enrichr library UK Biobank GWAS v1
Set type: genes mapped to variants associated with a trait
Resource: https://www.ukbiobank.ac.uk/tag/gwas/

Genes (35):
CCDC33, OPHN1, PDCD6IP, SEMA6D, NTRK2, TBX6, CSMD1, CRHR1, SNUPN, NUDCD3, SEMA6A, RBM26, LINC01550, COX7B2, CACNA1B, ZNF143, C6orf118, SND1, BCL11B, SKIDA1, DDX18, CYP1A1, NEGR1, SPPL2A, MYORG,
PFKP, HAT1, ARL17B, SETDB1, FTO, PTBP3, AKAP6, AHR, APOE, SPAG4
